Organism: Macaca mulatta
Source: Gene Ontology annotations
Aspect: biological process
Evidence codes: IEA electronic annotation

Genes annotated directly (1):
- SLC25A26 (solute carrier family 25 member 26): involved in, IEA

GO term: mitochondrial S-adenosyl-L-methionine transmembrane transport
The process in which S-adenosyl-L-methionine is transported across a mitochondrial membrane, into or out of the mitochondrion.
Identifier: GO:1990543
Parent terms: is a S-adenosyl-L-methionine transmembrane transport
